Conus archon: curated Gene Ontology annotations
Source: UniProt-GOA
Evidence codes: EXP inferred from experiment

extracellular region (cellular component, GO:0005576)
- P0DQV5 (Conotoxin ArchIIIA): located in, EXP PMID:35307452
